Relations of Homo sapiens HLA-C in curated interaction databases, through Pathway Commons

HLA-C interacts with A4GNT (BioGRID) [PMID 33961781]; ABCA2 (BioGRID) [PMID 33961781]; ACAD10 (BioGRID) [PMID 33961781]; ACAT1 (IntAct) [PMID 17353931]; ACE2 (BioGRID) [PMID 34709727]; ACSL4 (BioGRID) [PMID 33961781]; ADAM30 (BioGRID) [PMID 33961781]; ADAM33 (IntAct/BioGRID) [PMID 28514442, 33961781]; ADGRG6 (BioGRID) [PMID 33961781]; ADGRL1 (BioGRID) [PMID 33961781]; ADPGK (BioGRID) [PMID 33961781]; ADRB2 (BioGRID) [PMID 23798571]; AHCTF1 (BioGRID) [PMID 33961781]; AIFM1 (BioGRID) [PMID 33961781]; ANKRD46 (BioGRID) [PMID 33961781]; ANLN (BioGRID) [PMID 31586073]; ANPEP (BioGRID) [PMID 34709727]; AP1M2 (BioGRID) [PMID 33961781]; AQP3 (BioGRID) [PMID 33961781]; ARFGEF2 (BioGRID) [PMID 33961781]; ARV1 (BioGRID) [PMID 26186194]; ASIC1 (BioGRID) [PMID 33961781]; ASIC4 (IntAct/BioGRID) [PMID 28514442, 33961781]; ATP1A3 (BioGRID) [PMID 26186194]; ATP1B1 (BioGRID) [PMID 33961781].
HLA-C interacts with ATP1B3 (IntAct/BioGRID) [PMID 26186194, 28514442, 33961781]; ATP2A1 (BioGRID) [PMID 34079125]; AURKB (BioGRID) [PMID 31586073, 33961781]; B2M (BIND/IntAct/BioGRID) [PMID 10429675, 11323700, 26186194, 28514442, 28546555, 33961781]; B3GAT1 (BioGRID) [PMID 34079125]; B3GNT2 (BioGRID) [PMID 33961781]; B3GNT3 (BioGRID) [PMID 33961781]; BATF2 (IntAct/BioGRID) [PMID 21988832]; BCAP31 (BioGRID) [PMID 34079125]; BIRC3 (BioGRID) [PMID 30948266]; BRICD5 (BioGRID) [PMID 33961781]; BSCL2 (BioGRID) [PMID 33961781]; BTAF1 (BioGRID) [PMID 33961781]; BTNL2 (BioGRID) [PMID 33961781]; CA9 (BioGRID) [PMID 28692057]; CALM2 (IntAct) [PMID 17353931]; CALR3 (BioGRID) [PMID 34079125]; CANX (IntAct/BioGRID) [PMID 29568061]; CAV1 (BioGRID) [PMID 34079125]; CBR1 (IntAct) [PMID 17353931]; CCDC8 (BioGRID) [PMID 24711643]; CCNF (BioGRID) [PMID 36114006]; CD1A (BioGRID) [PMID 33961781]; CD1B (BioGRID) [PMID 33961781]; CD3D (BioGRID) [PMID 33961781].
HLA-C interacts with CD8A (IntAct/BioGRID) [PMID 10809759, 12853576]; CDC25A (IntAct/BioGRID) [PMID 21988832]; CDC42 (BioGRID) [PMID 31871319]; CDH1 (BioGRID) [PMID 25468996]; CDK20 (IntAct/BioGRID) [PMID 32707033]; CDKAL1 (BioGRID) [PMID 33961781]; CEACAM21 (BioGRID) [PMID 33961781]; CFTR (IntAct) [PMID 36012204]; CHEK2 (BioGRID) [PMID 33961781]; CHST14 (BioGRID) [PMID 33961781]; CISD2 (IntAct/BioGRID) [PMID 26186194, 28514442, 33961781]; CIT (BioGRID) [PMID 31586073]; CKAP4 (BioGRID) [PMID 34079125]; CLEC16A (BioGRID) [PMID 36538041]; CLEC2B (BioGRID) [PMID 33961781]; CLEC4A (BioGRID) [PMID 33961781]; CLEC4D (BioGRID) [PMID 34709727]; CLEC4E (BioGRID) [PMID 33961781, 34709727]; CLPTM1L (BioGRID) [PMID 33961781]; CLSTN3 (BioGRID) [PMID 33961781]; CLTC (IntAct) [PMID 17353931]; CNNM1 (IntAct/BioGRID) [PMID 26186194, 28514442, 33961781]; CNNM3 (BioGRID) [PMID 33961781]; CNR2 (IntAct/BioGRID) [PMID 31616248]; CPT1A (BioGRID) [PMID 33961781].
HLA-C interacts with CTBP1 (IntAct) [PMID 31041561]; CTPS1 (IntAct) [PMID 17353931]; CTSB (BioGRID) [PMID 34709727]; CTSL (BioGRID) [PMID 34709727]; CUL3 (BioGRID) [PMID 35563538]; CUL7 (BioGRID) [PMID 24711643]; DCBLD2 (BioGRID) [PMID 33961781]; DERL1 (BioGRID) [PMID 34079125]; DHFR2 (BioGRID) [PMID 34079125]; DIPK2A (BioGRID) [PMID 33961781]; DISC1 (IntAct) [PMID 31413325]; DNAJB12 (BioGRID) [PMID 33957083]; DNAJB8 (BioGRID) [PMID 33957083]; DNAJC1 (IntAct/BioGRID) [PMID 26186194, 28514442]; DNAJC11 (BioGRID) [PMID 33957083]; DNAJC12 (BioGRID) [PMID 33957083]; DNAJC16 (BioGRID) [PMID 26186194, 33961781]; DNAJC25 (BioGRID) [PMID 33957083]; DNASE1L1 (BioGRID) [PMID 33961781]; DOCK3 (IntAct/BioGRID) [PMID 32203420]; DPP4 (BioGRID) [PMID 34709727]; DTX2 (BioGRID) [PMID 35198878]; E2F4 (BioGRID) [PMID 35253629]; EBAG9 (BioGRID) [PMID 34079125]; ECH1 (IntAct) [PMID 29426014].
HLA-C interacts with ECT2 (BioGRID) [PMID 31586073]; EGFR (BioGRID) [PMID 35384245]; EGLN3 (BioGRID) [PMID 26972000]; EIF2AK3 (BioGRID) [PMID 26186194]; EIF3F (IntAct) [PMID 17353931]; EIF3L (IntAct) [PMID 17353931]; ELOVL5 (BioGRID) [PMID 34079125]; EMC1 (BioGRID) [PMID 27342126]; EMC2 (BioGRID) [PMID 27342126]; EPHA10 (IntAct/BioGRID) [PMID 35384245]; EPHX4 (BioGRID) [PMID 33961781]; ERBB3 (IntAct/BioGRID) [PMID 35384245]; ERGIC1 (BioGRID) [PMID 34079125]; ESR2 (BioGRID) [PMID 29509190]; EXT2 (BioGRID) [PMID 33961781]; F3 (BioGRID) [PMID 33961781]; FAF2 (BioGRID) [PMID 26389662]; FAM20C (BioGRID) [PMID 32149426]; FAM3C (IntAct/BioGRID) [PMID 26186194, 28514442, 33961781]; FANCD2 (BioGRID) [PMID 33961781]; FANCI (BioGRID) [PMID 33961781]; FASTKD1 (BioGRID) [PMID 33961781]; FBXO6 (BioGRID) [PMID 22268729]; FBXW7 (BioGRID) [PMID 33658012]; FLT3 (IntAct/BioGRID) [PMID 32707033].
HLA-C interacts with FURIN (BioGRID) [PMID 34709727]; GAA (BioGRID) [PMID 33961781]; GABRA3 (IntAct/BioGRID) [PMID 28514442, 33961781]; GAL3ST2 (BioGRID) [PMID 33961781]; GALNT1 (BioGRID) [PMID 33961781]; GALNT7 (BioGRID) [PMID 33961781]; GANAB (IntAct) [PMID 17353931]; GJD3 (BioGRID) [PMID 34079125]; GMPS (IntAct) [PMID 17353931]; GOT2 (IntAct) [PMID 17353931]; GPR182 (IntAct/BioGRID) [PMID 28298427]; GPR37 (IntAct/BioGRID) [PMID 28298427]; GPR50 (IntAct/BioGRID) [PMID 26186194, 28514442]; GPX8 (BioGRID) [PMID 33961781]; GSTM3 (IntAct) [PMID 17353931]; HEATR1 (BioGRID) [PMID 33961781]; HEATR6 (BioGRID) [PMID 33961781]; HFE (BioGRID) [PMID 33961781]; HLA-A (IntAct/BioGRID) [PMID 17353931, 26186194, 28514442, 33961781]; HLA-B (IntAct/BioGRID) [PMID 17353931, 26186194, 28514442, 33961781]; HLA-DQA1 (BioGRID) [PMID 33961781]; HLA-DQB1 (BioGRID) [PMID 33961781]; HLA-DRB1 (BioGRID) [PMID 33961781]; HLA-DRB3 (BioGRID) [PMID 33961781]; HLA-DRB5 (BioGRID) [PMID 33961781].
HLA-C interacts with HLA-E (IntAct/BioGRID) [PMID 26186194, 28514442, 33961781]; HLA-F (IntAct/BioGRID) [PMID 26186194, 28514442, 33961781]; HLA-G (IntAct/BioGRID) [PMID 26186194, 28514442, 33961781]; HLA-H (BioGRID) [PMID 26186194, 33961781]; HMOX1 (IntAct/BioGRID) [PMID 26186194, 28514442]; HMOX2 (BioGRID) [PMID 33961781]; HRAS (BioGRID) [PMID 30639242]; HSD17B11 (BioGRID) [PMID 34079125]; HSD17B12 (BioGRID) [PMID 33961781]; HSD3B7 (BioGRID) [PMID 34079125]; HSPA5 (BioGRID/HPRD) [PMID 7957306, 33961781]; HTR3A (IntAct/BioGRID) [PMID 28514442, 33961781]; HULC (BioGRID) [PMID 32572027]; IFI16 (BioGRID) [PMID 25693804]; IFITM1 (BioGRID) [PMID 34709727]; IFITM3 (BioGRID) [PMID 34709727]; IGF1R (IntAct/BioGRID) [PMID 35384245]; IL12RB1 (BioGRID) [PMID 33961781]; IL27RA (BioGRID) [PMID 33961781]; IL5RA (BioGRID) [PMID 33961781]; IMPDH2 (IntAct) [PMID 17353931]; INS (BioGRID) [PMID 33961781]; INTS4 (BioGRID) [PMID 33961781]; ITFG1 (BioGRID) [PMID 26186194, 33961781]; ITGA6 (IntAct/BioGRID) [PMID 26186194, 28514442, 33961781].
HLA-C interacts with ITM2B (BioGRID) [PMID 33961781]; ITM2C (BioGRID) [PMID 33961781]; KIF14 (BioGRID) [PMID 31586073]; KIF23 (BioGRID) [PMID 31586073]; KIR2DL1 (BIND/IntAct/BioGRID/HPRD) [PMID 9768753, 10429675, 11163076, 11323700, 12454284, 12853576 and 3 more]; KIR2DL2 (BIND/IntAct/BioGRID/HPRD) [PMID 10097129, 10850706, 18322206, 24018270]; KIR2DL3 (IntAct/BioGRID) [PMID 8692965, 9768753, 18322206, 19858347]; KIR2DS1 (IntAct/HPRD) [PMID 7650491, 18624290, 28546555]; KIR2DS2 (BioGRID/HPRD) [PMID 11172020, 33961781]; KIR2DS4 (IntAct/HPRD) [PMID 9521070, 19858347]; KIR2DS5 (IntAct) [PMID 28685972]; KIR3DL3 (BioGRID) [PMID 33961781]; KIR3DS1 (IntAct) [PMID 27649529]; KLK8 (BioGRID) [PMID 33961781]; KLRD1 (BioGRID) [PMID 33961781]; KLRG2 (BioGRID) [PMID 33961781]; KRAS (BioGRID) [PMID 30639242, 34079125]; L2HGDH (BioGRID) [PMID 33961781]; LAMP1 (IntAct/BioGRID) [PMID 29568061, 34079125]; LGR4 (BioGRID) [PMID 33961781]; LILRB1 (IntAct/BioGRID/HPRD) [PMID 12853576, 24018270]; LILRB2 (IntAct/DIP/BioGRID) [PMID 12853576, 17056715, 24018270]; LIPG (IntAct/BioGRID) [PMID 28514442, 33961781]; LMAN2L (BioGRID) [PMID 33961781]; LMBR1L (BioGRID) [PMID 31073040].
HLA-C interacts with LMF1 (BioGRID) [PMID 33961781]; LNPK (BioGRID) [PMID 34079125]; LRFN3 (BioGRID) [PMID 26186194]; LRRC32 (BioGRID) [PMID 33961781]; LRRC59 (BioGRID) [PMID 34079125]; LRRC8E (BioGRID) [PMID 33961781]; LTA4H (IntAct) [PMID 17353931]; LYPD1 (BioGRID) [PMID 33961781]; MAD2L2 (IntAct/BioGRID) [PMID 26186194, 28514442, 29656893, 30022168, 33961781]; MAPK6 (BioGRID) [PMID 26972000]; MAPK8IP2 (BioGRID) [PMID 25814554]; MAPRE1 (IntAct) [PMID 17353931]; MARCKS (BioGRID) [PMID 34079125]; MCM3 (IntAct) [PMID 17353931]; MCOLN3 (BioGRID) [PMID 33961781]; MET (IntAct/BioGRID) [PMID 35384245]; METTL9 (BioGRID) [PMID 33961781]; MMGT1 (BioGRID) [PMID 27342126]; MMS19 (BioGRID) [PMID 22678362]; MON2 (BioGRID) [PMID 33961781]; MR1 (BioGRID) [PMID 26186194, 33961781]; MROH1 (BioGRID) [PMID 33961781]; MSN (IntAct) [PMID 17353931]; MTM1 (IntAct/BioGRID) [PMID 25659891, 27880917]; MTMR12 (BioGRID) [PMID 27432908].
HLA-C interacts with MTX1 (BioGRID) [PMID 33961781]; MUSK (IntAct/BioGRID) [PMID 35384245]; NAAA (BioGRID) [PMID 33961781]; NCAPD3 (IntAct/BioGRID) [PMID 29028794, 33961781]; NCAPG2 (BioGRID) [PMID 33961781]; NCR3 (BioGRID) [PMID 33961781]; NEK4 (IntAct/BioGRID) [PMID 26186194, 28514442, 33961781]; NETO2 (IntAct/BioGRID) [PMID 26186194, 28514442, 33961781]; NLGN2 (BioGRID) [PMID 33961781]; NLRP12 (IntAct) [PMID 32226298]; NMU (BioGRID) [PMID 33961781]; NPC1 (BioGRID) [PMID 33144569]; NPSR1 (IntAct/BioGRID) [PMID 28298427]; NRG1 (BioGRID) [PMID 33961781]; NRP1 (BioGRID) [PMID 34709727]; NSDHL (BioGRID) [PMID 26186194]; NTRK3 (IntAct/BioGRID) [PMID 32707033]; NTSR1 (BioGRID) [PMID 33961781]; NUDC (IntAct) [PMID 17353931]; NUDT21 (IntAct) [PMID 17353931]; NUS1 (IntAct/BioGRID) [PMID 28514442]; ODR4 (BioGRID) [PMID 33961781]; OGFOD3 (BioGRID) [PMID 33961781]; OPRL1 (IntAct/BioGRID) [PMID 28298427]; OTULINL (BioGRID) [PMID 31056421].
HLA-C interacts with PACC1 (BioGRID) [PMID 26186194]; PAK1 (IntAct/BioGRID) [PMID 31980649]; PCBP1 (IntAct) [PMID 17353931]; PCK1 (BioGRID) [PMID 21726808]; PCNA (IntAct) [PMID 17353931]; PDIA4 (BioGRID) [PMID 34079125]; PDK2 (IntAct/BioGRID) [PMID 32707033]; PGAP4 (BioGRID) [PMID 33961781]; PHB1 (BioGRID) [PMID 27025967]; PI4KA (BioGRID) [PMID 26186194, 33961781]; PIGT (BioGRID) [PMID 33961781]; PIN1 (IntAct) [PMID 17353931]; PISD (BioGRID) [PMID 33961781]; PLEKHA4 (BioGRID) [PMID 31091453]; POMGNT1 (BioGRID) [PMID 26186194, 33961781]; POMK (IntAct/BioGRID) [PMID 32707033]; PON2 (BioGRID) [PMID 33961781]; PPIC (BioGRID) [PMID 33961781]; PPM1E (IntAct/BioGRID) [PMID 27880917]; PRKAR1A (IntAct/BioGRID) [PMID 31980649]; PRKN (BioGRID) [PMID 35256949]; PRMT1 (IntAct) [PMID 17353931]; PRRG4 (IntAct/BioGRID) [PMID 21988832]; PRTN3 (BioGRID) [PMID 33961781]; PRXL2A (IntAct/BioGRID) [PMID 26186194, 28514442, 33961781].
HLA-C interacts with PSCA (BioGRID) [PMID 33961781]; PSMA2 (IntAct) [PMID 17353931]; PSMA6 (IntAct) [PMID 17353931]; PSMB4 (IntAct) [PMID 17353931]; PSMD6 (IntAct) [PMID 17353931]; PSME3 (IntAct) [PMID 17353931]; PTCH1 (IntAct/BioGRID) [PMID 26186194, 28514442, 33961781]; PTPRO (BioGRID) [PMID 27432908]; PVR (BioGRID) [PMID 33961781]; PXMP2 (BioGRID) [PMID 34079125]; PXN (IntAct/BioGRID) [PMID 31980649]; QSOX1 (BioGRID) [PMID 33961781]; RAB3B (BioGRID) [PMID 33961781, 34079125]; RAB5C (BioGRID) [PMID 34079125]; RAB7A (BioGRID) [PMID 34432599]; RAC1 (BioGRID) [PMID 31871319]; RAC2 (BioGRID) [PMID 31871319]; RAC3 (BioGRID) [PMID 31871319]; RAF1 (BioGRID) [PMID 36244648]; RB1CC1 (BioGRID) [PMID 34226595]; RHOA (BioGRID) [PMID 31871319]; RHOB (BioGRID) [PMID 31871319, 34079125]; RHOBTB3 (BioGRID) [PMID 33961781]; RHOC (BioGRID) [PMID 31871319]; RHOF (BioGRID) [PMID 31871319].
HLA-C interacts with RHOH (BioGRID) [PMID 31871319]; RHOJ (BioGRID) [PMID 31871319]; RHPN2 (IntAct) [PMID 17353931]; RIGI (BioGRID) [PMID 32513696]; RNASE4 (BioGRID) [PMID 33961781]; RND1 (BioGRID) [PMID 31871319]; RNF139 (BioGRID) [PMID 19720873]; RNF149 (BioGRID) [PMID 33961781]; RNF213 (IntAct/BioGRID) [PMID 17353931, 33961781]; RNF4 (BioGRID) [PMID 29180619]; ROR2 (IntAct/BioGRID) [PMID 33961781, 35384245]; RPN1 (BioGRID) [PMID 34079125]; RPN2 (BioGRID) [PMID 34079125]; SARS1 (IntAct) [PMID 17353931]; SCAP (BioGRID) [PMID 26186194]; SCARB1 (IntAct/BioGRID) [PMID 26186194, 28514442, 33961781]; SEC61B (BioGRID) [PMID 34079125]; SEC62 (BioGRID) [PMID 34079125]; SELENOF (IntAct) [PMID 17353931]; SGPL1 (BioGRID) [PMID 33961781]; SH2D3C (IntAct/BioGRID) [PMID 31980649]; SHOC2 (IntAct/BioGRID) [PMID 31980649]; SLC16A11 (IntAct) [PMID 28666119]; SLC18A1 (BioGRID) [PMID 33961781]; SLC22A8 (BioGRID) [PMID 33961781].
HLA-C interacts with SLC30A9 (BioGRID) [PMID 33961781]; SLC38A1 (IntAct) [PMID 25561175]; SLC39A3 (BioGRID) [PMID 33961781]; SLC39A6 (BioGRID) [PMID 33961781]; SORT1 (BioGRID) [PMID 33961781]; SSR1 (BioGRID) [PMID 34079125]; ST14 (BioGRID) [PMID 33961781]; ST6GAL1 (IntAct/BioGRID) [PMID 28514442]; ST6GALNAC3 (BioGRID) [PMID 33961781]; ST7 (BioGRID) [PMID 29395067]; ST8SIA4 (IntAct/BioGRID) [PMID 28514442, 33961781]; STARD3 (BioGRID) [PMID 33961781]; STX10 (BioGRID) [PMID 33961781]; STX4 (BioGRID) [PMID 34079125]; STX7 (BioGRID) [PMID 34079125]; SYNE3 (BioGRID) [PMID 34079125]; TANK (IntAct/BioGRID) [PMID 21988832]; TAP2 (BioGRID) [PMID 9551969]; TAPBP (BioGRID/HPRD) [PMID 8769474, 33961781]; TARS2 (BioGRID) [PMID 33961781]; TBCA (IntAct) [PMID 17353931]; TCTN2 (IntAct/BioGRID) [PMID 26186194, 28514442]; TGFBR1 (BioGRID) [PMID 33961781]; TGOLN2 (BioGRID) [PMID 35696571]; TLR9 (BioGRID) [PMID 33961781].
HLA-C interacts with TM9SF2 (BioGRID) [PMID 33961781]; TMED6 (IntAct/BioGRID) [PMID 28514442, 33961781]; TMEM106B (BioGRID) [PMID 33545068, 33961781]; TMEM106C (BioGRID) [PMID 33961781]; TMEM131L (BioGRID) [PMID 33961781]; TMEM132A (BioGRID) [PMID 33961781]; TMEM223 (IntAct/BioGRID) [PMID 26186194, 28514442, 33961781]; TMEM30A (IntAct/BioGRID) [PMID 26186194, 28514442, 33961781]; TMEM59 (BioGRID) [PMID 33961781]; TMEM63B (IntAct/BioGRID) [PMID 26496610]; TMEM67 (BioGRID) [PMID 33961781]; TMPRSS11B (BioGRID) [PMID 34709727]; TMPRSS2 (BioGRID) [PMID 34709727]; TMPRSS4 (BioGRID) [PMID 34709727]; TMT1A (BioGRID) [PMID 34079125]; TNFSF14 (BioGRID) [PMID 33961781]; TNFSF9 (BioGRID) [PMID 33961781]; TRIM28 (IntAct) [PMID 17353931]; TRIM37 (BioGRID) [PMID 33194618]; TRIM67 (BioGRID) [PMID 36215168]; TSHB (IntAct/BioGRID) [PMID 28514442, 33961781]; TSSK6 (IntAct/BioGRID) [PMID 32707033]; TUBA1A (BioGRID) [PMID 33961781]; TUBB4B (HPRD) [PMID 8692965]; TUBB8 (BioGRID) [PMID 33961781].
HLA-C interacts with TUFM (IntAct) [PMID 17353931]; TXNDC11 (BioGRID) [PMID 33961781]; UBC (BioGRID) [PMID 16196087]; UBE3C (BioGRID) [PMID 33961781]; UFSP2 (IntAct/BioGRID) [PMID 26186194, 28514442, 33961781]; UGGT1 (IntAct) [PMID 17353931]; UGT1A9 (BioGRID) [PMID 33961781]; UPK2 (BioGRID) [PMID 33961781]; VIRMA (BioGRID) [PMID 29507755]; VTI1A (BioGRID) [PMID 33961781]; WNT4 (BioGRID) [PMID 33961781]; YBX1 (IntAct/BioGRID) [PMID 21988832]; ZDHHC3 (BioGRID) [PMID 33961781]; ZRANB1 (BioGRID) [PMID 35944360].